Gene class: Single cell expression cluster 32: Endothelial cells - Angiogenesis & vascular immunity
Species: Homo sapiens
Database: Human Protein Atlas

Genes (373):
ABCD4, ABCF2-H2BK1, ACKR1, ACVRL1, ADAM15, ADAMTS9, ADGRF5, ADGRL4, ADM5, AFAP1L1, ANGPT2, APLN, APLNR, APOL3, AQP1, ARHGEF15, ARL15, ARMC5, ARRDC2, ART4, ATXN3, AVPR2, BACE2, BCL6B, BCL7C,
BMP10, BTBD17, C1QTNF9, C2CD4B, CACHD1, CARD10, CASKIN2, CASP12, CAV1, CCDC85B, CCL14, CCL21, CCL23, CCN2, CD200, CD300LG, CD320, CD34, CD36, CD93, CDC37, CDH24, CDH5, CEP131, CEP162,
CEP68, CFAP36, CIC, CLDN5, CLEC14A, CLEC4M, COL15A1, CPNE8, CRHBP, CRIP2, CSF3, CTTNBP2NL, CX3CL1, CXCL10, CXCL11, CYP1A1, CYTL1, CYYR1, DCHS1, DEDD, DEPP1, DHH, DIPK1B, DIPK2B, DIS3,
DKK2, DLL4, DNASE1L3, DUSP23, EBF3, ECSCR, EDN1, EFCC1, EFNB1, EGFL7, EHD3, EHD4, ELK3, ENG, ENSG00000258691, ENSG00000267140, ENSG00000269095, ENSG00000284969, ENSG00000289694, ENY2, EPAS1, ESAM, ESM1, EVA1C, EXOC3L1,
EXOC3L2, F2RL3, F8, FABP4, FAM107A, FAM110D, FAM124B, FAM156B, FAM167B, FAM241A, FAM43A, FCN2, FCN3, FLT4, GALNT18, GBP1, GBP4, GDF2, GDF3, GIMAP4, GIMAP6, GIMAP7, GIMAP8, GIPC2, GIPC3,
GIT1, GJA1, GJA5, GJC2, GJD3, GJD4, GNAT3, GNG11, GPIHBP1, GPR4, GRAP, HDAC1, HECW2, HELZ2, HEY1, HHEX, HIF3A, HOXC5, HOXD3, HOXD4, HOXD8, HOXD9, HSPA12B, HYAL1, HYAL2,
ICAM2, ICAM4, ID1, IFI16, IFIT1, IFIT3, IFITM1, IFITM3, IGFBP3, IL7, INHBB, INMT, INSR, IPO11, ISG15, ITM2A, JAG1, JAG2, KALRN, KANK3, KBTBD2, KCNMB3, KCTD12, KDR, KIAA1671,
KIF17, KIF25, KIF26A, KLF11, KLF2, KLF8, KLHL4, LAMA5, LAP3, LAYN, LIFR, LMO2, LRP5, LRRC32, LSG1, LUZP1, LYRM1, MADCAM1, MAP3K11, MAP3K6, MAP4K2, MAPK11, MAPK7, MED24, MEOX1,
MEOX2, MFAP3, MIER2, MLKL, MMRN1, MMRN2, MSN, MTRF1L, MX1, MXD4, MYBBP1A, MYCT1, MYO1C, MYO5C, NAIF1, NECTIN2, NES, NHERF2, NKX2-3, NPDC1, NPR1, NRN1, NSUN6, NUCB1, NUDT14,
OAS3, OIT3, OLFM1, OR4D10, OR52I2, OSBPL1A, OTUD4, PALM, PALM2AKAP2, PALMD, PARD6G, PASK, PCDH1, PCDH12, PCDH17, PDCL, PDE2A, PEX3, PGM5, PIEZO1, PIEZO2, PIK3R3, PITPNM3, PKD1L1, PKHD1L1,
PKIG, PKN1, PKN3, PLEKHG1, PLVAP, PML, PNP, POLE4, POLR3GL, PPFIBP1, PPM1D, PRCP, PROX1, PRSS23, PRX, PSMB8, PSMB9, RAB11FIP5, RAG1, RAI14, RALGDS, RAMP2, RAMP3, RAPGEF3, RASIP1,
RBM17, RBP7, RELA, RGCC, RGS3, RHOJ, RND1, ROBO3, ROBO4, S1PR1, SAV1, SCN3B, SELE, SELENOW, SELP, SEMA3A, SEMA3D, SEMA3F, SEMA3G, SEMA6A, SHC1, SHC2, SHFL, SLC26A5, SLC35F6,
SLC35G2, SLC41A3, SLC48A1, SMAD1, SNCAIP, SNTG2, SOCS2, SOCS3, SOX18, SPHK1, SPRY1, SPRY4, SPTBN1, SRP14, SRSF4, SSTR1, STAB2, STARD3, STARD9, STC1, STC2, SYNPO, SYT15, TAOK2, TBX1,
TCF15, TFPI, THBD, THEM6, THSD1, TIE1, TIFA, TLNRD1, TM4SF1, TM4SF18, TM6SF1, TMEM100, TMEM109, TMEM121, TMEM204, TMEM255B, TMEM273, TMEM70, TMEM88, TNFAIP1, TNFRSF10A, TNFRSF10D, TNFSF10, TNIP2, TPO,
TRIB3, TRIM47, TRIOBP, TSC22D1, TSPAN11, TSPAN18, TSPAN7, TSPEAR, TUSC1, UBE2L6, UNC5B, VAMP5, VN1R1, VPS35L, WFS1, WNT2B, ZDHHC24, ZNF264, ZNF280A, ZNF34, ZNF521, ZSCAN4, ZXDA
